calcium ion binding
Candida parapsilosis CDC317, Gene Ontology annotations

Binding to a calcium ion (Ca2+).

Identifier: GO:0005509
Parent terms: is a metal ion binding
Aspect: molecular function
Evidence codes: IEA electronic annotation

Genes annotated directly: enables, IEA (12):
AXL2 CPAR2_100430 CPAR2_202320 CPAR2_211340 CPAR2_401980 CPAR2_406660 CPAR2_703270 CPAR2_803960 END3 MLC1 MNS1 NTC1
